microRNA set: FLVCR2
Species: Homo sapiens
Database: miEAA, NPInter mature

microRNAs (2):
- hsa-miR-490-3p
- hsa-miR-328-3p
